Organism: Pseudomonas aeruginosa PAO1
Source: Gene Ontology annotations
Aspect: biological process
Evidence codes: IBA biological aspect of ancestor; IMP mutant phenotype

Genes annotated directly (2):
- PA1566 (hypothetical protein): involved in, IMP PMID:21622750; IBA
- PA1565 (oxidoreductase): involved in, IMP PMID:21622750

Genes annotated directly: involved in, IBA (6):
- PA2040 (glutamine synthetase)
- PA3356 (hypothetical protein)
- spuI (glutamine synthetase)
- PA5522 (glutamine synthetase)
- spuA (glutamine amidotransferase)
- spuB (glutamine synthetase)

Further genes annotated to more specific terms (1):
spuC

GO term: polyamine catabolic process
The chemical reactions and pathways resulting in the breakdown of polyamines, any organic compound containing two or more amino groups.
Identifier: GO:0006598
Synonyms: polyamine breakdown; polyamine catabolism; polyamine degradation
Parent terms: is a polyamine metabolic process; is a biogenic amine catabolic process
Child terms with annotated genes: putrescine catabolic process (2); spermidine catabolic process (3)
